CEFUROXIME
Homo sapiens, Probes & Drugs

Targets (5):
- TSHR (thyroid stimulating hormone receptor): biochemical pActivity 5.5
- HSD17B10 (hydroxysteroid 17-beta dehydrogenase 10): biochemical pActivity 4.9
- ALDH1A1 (aldehyde dehydrogenase 1 family member A1): biochemical pActivity 4.55
- TDP1 (tyrosyl-DNA phosphodiesterase 1): biochemical pActivity 4.35
- PBPX: inhibitor; covalent
